Gene set: USP33
Species: Homo sapiens
Database: Enrichr library BioPlex 2017
Set type: proteins that physically interact with the named protein or belong to its complex
Resource: http://bioplex.hms.harvard.edu/

Genes (12):
VSX2, TLR2, VAPA, LPCAT4, ZNRF4, CGRRF1, STN1, PCGF6, SPINT2, VAPB, TKTL2, APBA2
